Organism: Mus musculus
Source: miEAA, miRWalk GO mature

microRNAs (3):
- mmu-miR-124-3p
- mmu-miR-301b-3p
- mmu-miR-324-3p

microRNA set: GO0004300 enoyl coa hydratase activity
